# TG(22:4(7Z,10Z,13Z,16Z)/o-18:0/18:3(9Z,12Z,15Z))

Organism: Homo sapiens
Source: Harmonizome dataset HMDB Metabolites of Enzymes
Set type: metabolite
Association: protein-metabolite associations by manual literature curation
Measurement: association by literature curation

Genes (34):
- CPT2 (carnitine palmitoyltransferase 2)
- PNLIPRP2 (pancreatic lipase related protein 2 (gene/pseudogene))
- MOGAT3 (monoacylglycerol O-acyltransferase 3)
- CES1 (carboxylesterase 1)
- APOE (apolipoprotein E)
- DGAT1 (diacylglycerol O-acyltransferase 1)
- APOA1 (apolipoprotein A1)
- LPL (lipoprotein lipase)
- LIPE (lipase E, hormone sensitive type)
- MOGAT1 (monoacylglycerol O-acyltransferase 1)
- CPT1B (carnitine palmitoyltransferase 1B)
- PNLIP (pancreatic lipase)
- LIPF (lipase F, gastric type)
- LIPC (lipase C, hepatic type)
- DGAT2 (diacylglycerol O-acyltransferase 2)
- MOGAT2 (monoacylglycerol O-acyltransferase 2)
- PNLIPRP1 (pancreatic lipase related protein 1)
- APOC3 (apolipoprotein C3)
- MGLL (monoglyceride lipase)
- APOA4 (apolipoprotein A4)
- PNPLA3 (patatin like domain 3, 1-acylglycerol-3-phosphate O-acyltransferase)
- CETP (cholesteryl ester transfer protein)
- APOB (apolipoprotein B)
- P4HB (prolyl 4-hydroxylase subunit beta)
- PLB1 (phospholipase B1)
- CD36 (CD36 molecule (CD36 blood group))
- CPT1A (carnitine palmitoyltransferase 1A)
- PNPLA4 (patatin like domain 4, phospholipase and triacylglycerol lipase)
- LIPG (lipase G, endothelial type)
- APOA5 (apolipoprotein A5)
- LIPA (lipase A, lysosomal acid type)
- MTTP (microsomal triglyceride transfer protein)
- CEL (carboxyl ester lipase)
- SLC27A1 (solute carrier family 27 member 1)

Link: http://www.hmdb.ca/metabolites/HMDB54903
